Salsalate
Homo sapiens, DSigDB

Evidence: text mining of abstracts

Genes named with it (4):
- SLC7A1 (solute carrier family 7 member 1): PMID 24590232, 24507139, 21621243, 24651514, 22234834, 24718619
- INS (insulin): PMID 24963111, 21289240, 21617098, 21938543, 22784842, 20516365
- HBB (hemoglobin subunit beta): PMID 23783354, 22784842, 23817699, 20516365, 24255104, 20231565
- PNPLA3 (patatin like domain 3, 1-acylglycerol-3-phosphate O-acyltransferase): PMID 22357964, 23817699, 23948064, 24583859, 24255104, 20231565
